# MHC class II protein binding

Organism: Homo sapiens
Source: Harmonizome dataset GO Molecular Function Annotations 2023
Set type: molecular function
Association: gene-molecular function associations from curated gene annotations
Measurement: association by literature curation

Interacting selectively and non-covalently with major histocompatibility complex class II molecules; a set of molecules displayed on cell surfaces that are responsible for lymphocyte recognition and antigen presentation. (Gene Ontology, GO_0042289)

Genes (7):
- MFAP3 (microfibril associated protein 3)
- CD81 (CD81 molecule)
- CD4 (CD4 molecule)
- FCRL6 (Fc receptor like 6)
- CD74 (CD74 molecule)
- COL2A1 (collagen type II alpha 1 chain)
- LAG3 (lymphocyte activating 3)

Link: http://amigo.geneontology.org/amigo/term/GO:0042289
